# Microdeletion Syndromes

Organism: Homo sapiens
Source: Harmonizome dataset DisGeNET Gene-Disease Associations
Set type: disease
Association: gene-disease associations curated from genetic association studies
Measurement: genetic association by data aggregation from genome-wide association and other genetic association studies

Genes (17):
- ANK3 (ankyrin 3)
- ANKRD11 (ankyrin repeat domain 11)
- CDKL5 (cyclin dependent kinase like 5)
- DNASE1L3 (deoxyribonuclease 1L3)
- EHMT1 (euchromatic histone lysine methyltransferase 1)
- FOXP1 (forkhead box P1)
- KMT2B (lysine methyltransferase 2B)
- MAN2C1 (mannosidase alpha class 2C member 1)
- MBD5 (methyl-CpG binding domain protein 5)
- NSD2 (nuclear receptor binding SET domain protein 2)
- PRDM9 (PR/SET domain 9)
- SETD5 (SET domain containing 5)
- SLC25A1 (solute carrier family 25 member 1)
- SNRPN (small nuclear ribonucleoprotein polypeptide N)
- SNURF (SNRPN upstream open reading frame)
- TBX1 (T-box transcription factor 1)
- ZNF507 (zinc finger protein 507)

Link: https://www.disgenet.org/browser/0/1/0/C1954751
